Organism: Homo sapiens
Source: HGNC gene groups

Members (4):
SLC19A1, SLC19A2, SLC19A3, SLC19A4P

Gene group: Solute carrier family 19 (SLC19)
References: PMID:23506878.
Identifier: HGNC group 2171
Parent terms: subgroup of Solute carrier families (SLC)
